Term: integumentary system cancer
Species: Homo sapiens
Database: DISEASES (Jensen lab), knowledge channel; confidence from 1 to 5
Description: An organ system cancer that is located in the skin, hair and nails.
Identifier: DOID:0060122
Parent terms: is a organ system cancer; is a integumentary system disease
Child terms with annotated genes: skin cancer (8)

Genes annotated directly (6):
- KRT14 (keratin 14): confidence 3, AmyCo | confidence 4, AmyCo
- KRT5 (keratin 5): confidence 3, AmyCo | confidence 4, AmyCo
- ACTG1 (actin gamma 1): confidence 2, AmyCo
- ACTB (actin beta): confidence 2, AmyCo
- LGALS7 (galectin 7): confidence 2, AmyCo
- KRT1 (keratin 1): confidence 3, AmyCo | confidence 4, AmyCo

Further genes annotated to more specific terms (2):
- PTCH1 (patched 1)
- SUFU (SUFU negative regulator of hedgehog signaling)
